Organism: Drosophila melanogaster
Source: Alliance of Genome Resources curated wild-type expression

Genes expressed here (2):
- Mp20 (Muscle protein 20): (adult stage, western) PMID:2537318
- bt (bent): (adult stage, RNA in situ) PMID:1910171; (pupal stage, RNA in situ) PMID:1910171

Further genes annotated to more specific terms (16):
TpnC41C, Tig, b, Zasp66, sd, RyR, Act79B, Mhc, Dgk, Zasp52, Cbp53E, ewg, Scp1, dsx, ap, Mef2

Structure: synchronous muscle cell
Any muscle cell (FBbt:00005074) that is part of some synchronous muscle (FBbt:00059030).
Identifier: FBbt:00005087
Parent terms: is a somatic muscle cell; part of synchronous muscle
Child terms with annotated genes: muscle cell of flight control muscle (16)
